Organism: Rattus norvegicus
Source: Gene Ontology annotations
Aspect: biological process
Evidence codes: IEA electronic annotation; ISO sequence orthology; ISS sequence or structural similarity

Genes annotated directly (6):
- Cdan1 (codanin 1): involved in, ISO
- Fchsd1 (FCH and double SH3 domains 1): acts upstream of or within, ISO
- Ube2i (ubiquitin-conjugating enzyme E2I): involved in, ISO
- Cdkn1a (cyclin-dependent kinase inhibitor 1A): involved in, IEA; ISO
- Hspa12a (heat shock protein family A (Hsp70) member 12A): acts upstream of or within, ISO
- Hnrnpa1 (heterogeneous nuclear ribonucleoprotein A1): involved in, ISS; ISO

Further genes annotated to more specific terms (115):
Nup62, Il33, Pml, Rasl2-9, Nfatc3, Nutf2l1, Lmna, Ipo5, Nup50, Pom121, Nup153, Spg11, 1700009N14Rikl, Kcnq3, Syk, Pola2, Kpna2, Traf3ip2, Kpna2l1, Nup88, Snupn, Ipo7, Mbtps1, Gpn3, Phip,
Fgf9, Ing1, Pttg1ip, Nup93, Tmco6, Kpna6, Pom121l2, Dyrk1a, Rpain, Kcnq2, Stk3, Nr4a1, Med1, Adar, Nup214, Hikeshi, Sqstm1, Akirin2, Bcl3, E2f3, Mmp12, Nfkbia, Sprn, Stk4, Ddx5,
Ipo9, Gckr, Kpna3, Sirt6, Lrrk2, Nup98, Agt, Six2, Nup85, Hspa8, Ipo4, Tpr, Six3, Ranbp2, Tsc2, Notch1, Tert, Nup155, Nup133, Drd1, Eif4enif1, Cfl1, Fam53b, Nup160, Prickle1,
Ranbp6, Tp53, Kpna1, Txnip, Kpna4, Ran, Nup54, Npm1, Nup62cl, Elavl1, Ipo8, Fam53c, Appl2, Gpn1, Phb2, Tnpo2, Stat3, Pik3r1, Nos3, Appl1, Ipo13, Abra, Bmal1, Kpna7, Nup107,
Tnpo3, Ppp3ca, Kpna5, Tnpo1, Atf2, ENSRNOG00000069417, Nutf2, Nup188, Kpnb1, Cry2, Cwh43, Heatr3, Sec13, Agap3, Nup35

GO term: import into nucleus
The directed movement of substances into the nucleus.
Identifier: GO:0051170
Synonyms: nuclear import; nuclear translocation
Parent terms: is a nucleocytoplasmic transport
Child terms with annotated genes: RNA import into nucleus (4); protein import into nucleus (116)
